Organism: Drosophila melanogaster
Source: Alliance of Genome Resources curated wild-type expression

Genes expressed here (5):
- ppk23 (pickpocket 23): (third instar larval stage, in situ reporter) PMID:25497433
- Gr33a (Gustatory receptor 33a): (third instar larval stage, in situ reporter) PMID:22031876
- Gr66a (Gustatory receptor 66a): (third instar larval stage, in situ reporter) PMID:22031876; (third instar larval stage, in situ reporter) PMID:25122890
- Gr32a (Gustatory receptor 32a): (third instar larval stage, in situ reporter) PMID:22031876
- Gr10a (Gustatory receptor 10a): (third instar larval stage, in situ reporter) PMID:22031876

Structure: gustatory receptor neuron of terminal organ dorsolateral group
Gustatory receptor neuron whose dendrites innervate the terminal organ on the surface of the larval head, but whose soma is located in the dorsal organ ganglion (Python and Stocker, 2002). The axons of these neurons project via the antennal nerve (Python and Stocker, 2002) into area 4 of the subesophageal ganglion (Colomb et al., 2007). There are 3 of these neurons on each side, and all have a dendrite in the dorsomedial papilla of the terminal organ dorsolateral group (Rist and Thum, 2017).
Identifier: FBbt:00100143
Synonyms: atypical TODO neuron; terminal organ neuron of dorsal organ ganglion; TO-dorsolateral class; TO-dorsolateral group; TODO neuron
Parent terms: is a gustatory receptor neuron of terminal organ
Child terms with annotated genes: gustatory receptor neuron B1 of the terminal organ dorsolateral group (2); gustatory receptor neuron B2 of the terminal organ dorsolateral group (3)
